Gene set: trpm7
Species: Homo sapiens
Database: Harmonizome dataset GeneRIF Biological Term Annotations
Description: transient receptor potential cation channel, subfamily M, member 7. The protein encoded by this gene is both an ion channel and a serine/threonine protein kinase. The kinase activity is essential for the ion channel function, which serves to increase intracellular calcium levels and to help regulate magnesium ion homeostasis. Defects in this gene are a cause of amyotrophic lateral sclerosis-parkinsonism/dementia complex of Guam. Alternative splicing of this gene results in multiple transcript variants. [provided by RefSeq, Jul 2014] (NCBI Entrez Gene Database, 54822)
Set type: biological term
Association: gene-biological term associations from literature-supported statements describing functions of genes
Measurement: association by literature curation

Genes (14):
- MYH9 (myosin heavy chain 9)
- TRPC7 (transient receptor potential cation channel subfamily C member 7)
- MAGT1 (magnesium transporter 1)
- TRPV1 (transient receptor potential cation channel subfamily V member 1)
- TRPM2 (transient receptor potential cation channel subfamily M member 2)
- MAPK14 (mitogen-activated protein kinase 14)
- MAPK8 (mitogen-activated protein kinase 8)
- TRPM7 (transient receptor potential cation channel subfamily M member 7)
- TRPM6 (transient receptor potential cation channel subfamily M member 6)
- CAPN2 (calpain 2)
- FAS (Fas cell surface death receptor)
- TRPC3 (transient receptor potential cation channel subfamily C member 3)
- EEF2K (eukaryotic elongation factor 2 kinase)
- TRPC6 (transient receptor potential cation channel subfamily C member 6)
